Organism: Caenorhabditis elegans
Source: WormEnrichr library Coexpression Predicted GO Biological Process 2018
Set type: genes predicted for the term from their co-expression with genes already linked to it

Genes (93):
pola-1, hcp-6, mcm-4, tba-2, hlh-2, cdk-1, coh-1, chd-3, skp-1, cyk-4, efl-1, phf-10, npp-10, sex-1, ced-9, lex-1, ddx-17, let-418, pig-1, capg-1, cyb-1, mig-14, ung-1, fzy-1, mis-12,
icp-1, pbrm-1, pqe-1, cam-1, tba-1, lin-53, nrde-3, T19H12.2, dpff-1, alg-2, cdl-1, nasp-2, swsn-2.2, wdr-5.1, mcm-10, lin-54, tlk-1, capg-2, sur-2, unc-37, plk-1, sup-17, mcd-1, mep-1, patr-1,
asd-1, ubq-1, mtm-3, lin-65, mes-4, ani-1, isw-1, top-2, epg-2, npp-8, dsh-2, emb-5, hcf-1, bub-3, spt-16, tam-1, cdc-25.2, ergo-1, xpo-1, rnr-1, swan-1, panl-3, cht-1, ccr-4, prp-19,
mcm-7, ulp-2, pcn-1, div-1, hsr-9, sdc-1, jmjd-2, act-2, cdt-1, lin-35, pri-1, zen-4, mrg-1, hel-1, amx-1, dpy-28, unc-40, kle-2

Gene set: embryonic digestive tract development (GO:0048566)
